propionate catabolic process
Canis lupus familiaris, Gene Ontology annotations

The chemical reactions and pathways resulting in the breakdown of propionate, the anion derived from propionic acid.

Identifier: GO:0019543
Synonyms: propionate breakdown; propionate catabolism; propionate degradation
Parent terms: is a propionate metabolic process; is a short-chain fatty acid catabolic process
Aspect: biological process
Evidence codes: IEA electronic annotation

Genes annotated directly (2):
- PCK1 (phosphoenolpyruvate carboxykinase 1): involved in, IEA
- PCK2 (phosphoenolpyruvate carboxykinase 2, mitochondrial): involved in, IEA
